hsa-miR-513b-5p
Homo sapiens, ENCORI (starBase), predicted sites supported by Argonaute CLIP-seq

Targets (1826):
MED13 MTMR9 NOL4 PIK3R3 RASA1 XPO6 GPRC5A ZNF772 LMBRD1 MAP4K4 MAZ FAR1 NAP1L4 TRIM23 ZHX1 SWAP70 ARL6IP1 GUCY1A1 PLPP3 TEX261 SMARCC1 CLIP4 KIF21A CPS1 TMEM178B
MNT PDE5A VTI1B TGIF2-RAB5IF DYNC1H1 DUSP16 TRIM5 NRGN SRSF5 NCOA4 JPT1 FGF2 CREBZF CPD DHX33 SFT2D3 CPSF6 MRTFA RESF1 KMT5C IPO5 TCEAL9 UBE2N FOXO1 HAS3
EPC1 PARP14 ZNF585A DIP2B JMJD1C SELENOI TP53INP1 POU2F1 POM121C CPSF2 DCTN4 MTFR1 SUCLG2 RAD50 PHF2 HMGN1 MRTFB PRDX6 ZIC3 SPTLC1 RBM27 SMC1A EID2 NOVA1 AFF1
EIF4H PPM1B ATG16L1 YAP1 ARRDC4 SRSF6 CPEB4 MAP1B UBE2E2 MED8 EXPH5 FAS WDR48 MKX EI24 STIM2 MAGI3 PRKACB AGO4 BARD1 MINPP1 TGM2 DNAJC24 PPP2R2C MAP3K7
SEPTIN8 ILF2 VXN ZNF207 ZNF12 GOLGA4 TSR1 TBL1XR1 COL5A1 STT3B VIP FOXA2 RASGRP1 H1-0 HIVEP1 DDAH1 PALM2AKAP2 FNDC3B SLC39A10 TMEFF1 PGAP4 EIF1B RNF168 CSTB MLLT10
BZW1 RTN4 SPECC1 ITSN2 NEDD4L GOLGA8A CAMSAP2 HDGFL3 INIP TSNAX-DISC1 ZNF260 CAMLG SOBP SOX5 DCBLD2 TSHZ3 HIF1AN LANCL1 CCP110 EIF5 EDEM3 MLEC LCOR BLCAP TPD52
TSLIG3A ASXL2 SEPTIN2 IGF1R ZNF566 ATP2A2 KMT2D SAV1 TMEM106C FOXN3 RPL7L1 TSN UBQLN1 ETF1 CHMP3 NUP43 CHD7 STAU1 THY1 INSIG1 FYCO1 SLC25A36 CBR1 VCPIP1 MMS22L
CDC42SE2 CLIC4 ARL8B SESTD1 RAD23B STX1A ZNF292 OGT GPALPP1 ONECUT2 FAM76B MAP2 PPP1R3C PIGK IBTK GFRA1 FAM131A RASSF2 DNAJB14 RPL15 UHRF2 PPP2R5C APPL1 PKNOX1 SYN2
SMG1 TSC22D2 DUSP6 HSP90AA1 ZEB2 UCHL1 ELK4 SETD5 USP37 RNF111 FHL2 NEK7 SNCA GFOD1 TNS3 MKLN1 CADPS2 RYBP HSPH1 FBN2 SCAF11 PRKAR1A ZNF841 ZNF318 VPS13A
CUL4B NUS1 RANBP17 CELF2 STYX SLC4A7 TSPAN14 CDC42BPB TET1 GTF3C1 EFNA5 DDX31 EIF2S3 TNRC6A ZBTB44 ACTR3 SLK MAP2K1 FNBP1L ZFP36L1 AC009879.3 ZMAT3 PYROXD1 GTF3C4 IVNS1ABP
HMGB1 SLC7A2 HSPA13 GOLGA8B ASF1B FNDC3A CLUH ARFIP1 B4GALT5 PAX5 FAM117B TLE4 DENND4C WDR7 JCAD STAM2 BMF LYPD3 MME C6orf89 FAM241A RALA MMRN2 KDM4B SPRED1
ACER3 DCAF10 NFIX CCSAP CAMK2D LARP4B DEPDC5 MTCH1 STEAP3 SNX13 TFPI2 CAPZA2 GPAM TTC3 CLCN5 KCTD8 PPP1CC BLTP3B GLIS3 ZNF592 SPRY2 USP46 AL445524.2 AMER1 XRCC5
PTCH1 SLC16A1 TAF7 PIK3C2B MED6 CAV1 CHST14 GPX7 ADAM9 RFTN1 KCNC2 ZC3H14 SPSB4 TJP1 ORMDL1 LRATD2 LONRF1 TMEM170A TMEM9B TMEM182 CNN3 FGF1 ABCC5 MDH1 RAB18
PPP6R3 SPATA2 CSNK1G3 ANKRD17 RANBP6 SP1 LIN7C WDR82 SNRPN HPCAL4 DNER LMTK2 PIP4K2B ARPP19 INPP5K MKI67 RBM4B CLTC NUP62 ZRANB2 SETD4 LIMCH1 DCP2 MAN2A2 ASH1L
EXT1 TRIB2 IGIP CSGALNACT2 CYP1B1 PSMD10 HERPUD1 GFPT1 WEE1 TOMM20 FSD1L TRIM44 CHURC1 WDR41 NRARP LDHA RBM25 SLC40A1 SLAIN1 RPRD1A NFYA MED13L YPEL5 AAK1 CHMP4B
TNFAIP3 CCNB1 ZNF507 SCD RPUSD3 TAOK1 TNPO1 N4BP1 SLC8A1 CRIM1 CDKN2AIP IBA57 PACSIN1 RBPMS MARCHF6 BMI1 ADNP AC013717.1 PEG10 MTMR12 CNOT6 RAP2A TNFRSF10C SON ING1
ZFHX4 SPTSSA KPNA5 PPA1 BPNT2 PCTP CD48 HIVEP2 LMBRD2 FZD10 SH3GLB1 CASC3 ARID2 TMEM64 ZNF106 PPIP5K2 SUDS3 KIF2A ASXL1 SEPTIN11 HMG20A STAG2 AC036214.3 PPP2R3A TMEM123
TMEM196 SIPA1L1 CXCL8 ALDH3A2 DENND6A TMBIM1 BRI3BP PTPRM ATXN1L DMXL1 MED26 EZH1 MFSD6 ATRX KAT6B TTLL7 RGMB CDK13 WDR26 ARHGAP26 INPP5F BCAT1 MKRN2 KLHL28 GLYR1
NOTCH2 MSANTD3-TMEFF1 ETV3 TSNAX LPGAT1 KNOP1 BRK1 PJA2 CALD1 MRPL19 ZCCHC2 PSMD7 NCEH1 ADH5 PPAT MTURN TP53RK IRGQ FRMD6 NUP98 RAD21 SEC23A CBL TBC1D4 ATP5MJ
NPEPPS TRIM24 JUN CUL5 CBLL1 FGF14 SESN3 AL136295.5 GABARAPL1 ZMYM4 PPP4R2 TBP ADCY9 AC048338.2 AC048338.1 HIPK1 KATNAL1 AFDN PPP4R3A MDFIC FOXN2 STMN1 ASPH SLC1A2 SHANK3
HIF1A GAPVD1 UBN2 TRERF1 ARMC8 SLC23A2 WDR33 ADAMTSL1 MEX3C ELOVL5 ADM2 IRF2BPL TEAD4 CMAS SH3PXD2A HSD17B12 GPSM2 MRPL42 BTRC ARHGAP29 ZNF627 CPEB2 PCNX1 PAG1 TOM1L2
QDPR STX3 AGTPBP1 CTDNEP1 STARD4 ENAH SMCR8 MOSMO NUP50 ANKRD40 PDXP ATXN2L MZT1 CD164 DDX3Y TAF11 ZBTB39 AHI1 GNAI1 MAGEH1 RUNX1T1 USP7 ZBTB43 TXNDC5 VPS13C
ERGIC1 POLDIP3 SLC35G1 RNF44 FBXO30 SETX CXADR SYNE2 CCNYL1 HERC4 GLI3 HRH1 INO80D KPNA3 RPAP3 METAP1 SEPTIN7 HNRNPH1 ZCCHC24 EMSY TMEM243 TTL BUB3 SYNPR RTL6
COL16A1 TMEM100 OAZ1 NFKBIA CAPNS1 ZNF768 CD93 DPYSL2 PPP1R12B STAT5B SUCO TRANK1 PPP1R3D ATP8A1 Z83844.2 CDC14A BCAP29 ZFP91 AMOTL1 SYNCRIP PLPP5 CTBP1 PCID2 MALT1 PARD6G
SASH1 TMED2 PAPSS2 ZNF428 PTPRJ RNGTT BDNF ATP6V0A1 OCIAD1 RBM15 TACC1 RECK PDP1 TRUB1 KLHL23 IQCJ-SCHIP1 RALGAPB DIABLO KLF13 AC000093.1 KCNAB1 ZBTB10 GNB1 WASF3 TMEM165
IDI1 ABCA1 RAB3C TMEM260 SMARCE1 LEPROT SLC25A24 HM13 NPNT WWTR1 POU3F2 BAZ2A UBE2Z ARL6IP5 ERAP1 MARCKS MPZL1 OSBPL8 FAT1 CREB3L2 BAZ1B S100A16 WWC3 CNRIP1 KIF23
TFDP1 GPM6A DSE LRRC8B BTBD10 LASP1 HNRNPUL2 ZNF197 HSBP1 SPTBN1 CLASP2 SGCB SLC35A2 C2orf69 AFF4 EIF3E NHLRC2 LINGO1 AFP UBE4B MET OAS2 FUBP1 PTP4A1 EIF2AK3
EID1 RNF170 SYPL1 EIF4G2 AL135905.2 CLDN12 PTEN FUT9 ZFAND5 COL12A1 PAQR3 IDH1 RFX7 PTPN11 NPHP3 KLF10 THBS1 HDAC2 SMARCA5 ATAD1 ADAMTS4 TASOR2 RRM2B BET1 NIBAN2
F11R PTGIS BCLAF1 ZNF326 BLOC1S5-TXNDC5 PGRMC1 GALNT10 CHMP5 ITGAV FADS1 DDX6 SLC2A3 MAP3K2 PNMA1 SERINC1 ALG1 TBC1D22A PARG TNKS2 AIDA EGR1 MTMR4 NIPSNAP2 TMEM106B SNX27
GID8 ARHGAP42 ANXA5 NDST1 CYFIP1 CREBBP PDS5B SS18L1 CEP350 TMEM138 EMP1 GPR180 POLR2B APPBP2 ATP11C MAK16 CDKN1A MIB1 FBXO17 NXPE3 PDS5A PTBP1 ACSL3 HNRNPH2 PPP1R9A
PPFIBP1 PRP4K AUTS2 HIGD1A SOCS5 KAT6A FBXO32 GLRB C1orf115 TANC2 TVP23B GANAB PTMA ZSCAN18 ERICH3 TRIP11 TRAK2 CACNA2D3 PRKAA2 SLC12A2 MID1IP1 LYRM7 FYN YME1L1 KLHL2
KLHL5 NEBL ANKS1B TUSC3 NUP58 PPP3CA SRSF7 GNPTAB CD59 FKBP5 BTN2A1 MTREX PPP1CB BCAR3 AC116366.1 GGA2 GNA13 ZNF587 TENT5C PRKCE PLAAT3 ENC1 CDC6 RP2 AMD1
TSR2 AP3M2 ADIPOR2 HNRNPA1 VAMP2 DNMBP AFTPH ARID4B LPL DLG3 SRRM2 COL1A1 REPS1 PHF14 CMTM6 PRKAA1 AGFG1 EGLN1 DHX34 UBN1 VAPA PELI1 GABRA2 SETBP1 RICTOR
FDFT1 USP47 CTBP2 EPB41L4B ADD1 AICDA EEA1 CACUL1 POLQ RNF144B DKK3 SMCHD1 SGSM3 ZNF451 TIMM17A GTF2H3 FIGN LPIN3 RC3H1 SLC38A1 PKD2 TENT4A KALRN NR1D2 SLC30A6
BCL2L13 PHF6 PAK2 RELN ZFP36L2 EIF1AD DIXDC1 IKZF5 CHSY1 JAZF1 USP31 ACAP2 DNAJB5 SNX3 NCOA1 NRIP1 PELO PTGS2 TSPO C1orf52 TANC1 OGA RND3 DDX28 SLC25A44
GATA2 SAFB2 CASP3 RCN1 SMARCD1 EXOC8 ACBD3 SDCBP SMAD2 ATP6V1B2 RBFOX2 MRPS6 FAM135A RADX ANKRD28 UGP2 GNL3 CSRNP3 NAA15 CXCL5 ICMT DUSP5 SLITRK5 HP1BP3 ARHGAP5
FGF5 CTNND2 CTNNB1 STC1 ETNK1 TCEAL1 HECA DUSP11 DNAJC13 IGFBP5 FOXP2 SF3A1 TMED5 ABCG1 PADI2 PSPC1 SLC10A7 PPP3CB ACLY NFIB ATPAF1 XIAP BCL2 SUV39H2 ADCY6
ACTR3B ANAPC13 SRP9 EFHD1 AMOTL2 KMT2E NUDT16 SLC20A1 USP25 RIMOC1 STRN DNAJB6 RNF2 SLC30A1 TMEM181 DLX1 AZIN1 RAB5IF GMFB AL022238.3 MTDH MAT2B AC026464.3 SPAG9 LARP4
UHMK1 RASAL2 CAP2 RAB12 LIMD2 UBFD1 CD83 USP22 MTX3 PAFAH1B2 SNAPC1 POLR2M SSR3 COL1A2 C11orf87 PITPNA WBP1L RAB14 USP38 GLS TXNRD1 FZD4 PPP2R5E TGFBR1 SLC49A4
KMT2A FOXF2 SSH2 BMPR2 LBR WIPF2 MRPL50 EP400 STK4 TAL1 AKAP6 DUSP3 REPS2 PXDN PRNP MOB4 HNRNPU NECAP1 TBC1D9B ADAM17 CNEP1R1 MSI2 PNMA2 JADE1 SREK1
KCNQ5 VEZF1 CENPC SNX2 SORBS1 NPPA GRK2 ZNF605 SECISBP2L AP1G1 PPHLN1 NAAA SNCB EGR3 CALCRL BRWD1 PLS3 TMA16 ISOC1 KPNA6 NEGR1 DLG2 RCOR1 COPG1 LZTS2
SAMD8 MLLT6 APH1A PRELID3B AP4E1 OTUD4 JARID2 UEVLD PTPN4 AP2A1 USP9X CRYAB PPP4R4 ANO6 SMURF1 ANKRD52 ATP11B ZNF559 COMMD8 RSF1 REV3L SOX21 CHD9 LUC7L3 CHL1
PLEKHA1 NDRG1 SAR1A MBP SCHIP1 RAB21 PEA15 TRIB1 FBXO3 SUN1 RPL23A RC3H2 KLHL18 HNRNPF MRPS28 NECAB1 CDIP1 SH2B3 PIP4K2A YAF2 USP21 UBE2G1 DYRK2 RREB1 RGS5
TXLNA ATP6V1A TDG KIF3A ENTPD5 AGPAT5 THUMPD1 NID2 RORA MOSPD1 GAS1 NSD2 KIDINS220 FURIN KLHL42 TSC22D3 NFAT5 KLF2 SLC35A4 RNF11 ID4 KDM7A KANK2 LMAN1 C5orf22
MESD BCL2L11 TIMM8A CDC42 KMT2C SDAD1 SCRN1 COIL DOCK5 PCBP2 CILK1 SPIN4 IFI44 RGS16 DHX15 BHLHE40 ZNF714 IGF2R NKIRAS1 FGD6 HK1 TUBB6 BSN TP53 NPLOC4
TMX3 REEP3 VRK1 BCL2L1 MOAP1 NSD1 SSX2IP AKIRIN1 ZNF621 TMEM267 SLC9A3 DERL1 TAF8 SCARB2 AC073508.2 PCGF3 KCTD21 DAZAP1 TEAD1 TFAP2A ABCE1 RAB10 RMND5A JOSD1 UNC13A
ZNF275 RNF103-CHMP3 LPIN2 TYW5 QKI FZD6 EXOC5 LAMTOR3 FAM216A SMAD3 RHOA AP1S2 RAD51AP1 CPEB3 FERRY3 SUPT4H1 POP5 IRF2 MPV17L IKZF2 ARRDC3 PI15 ATIC ZNF264 AC007192.1
RAP2B KCNJ3 EWSR1 ZYG11B ERC1 LRIF1 OSBP BTBD1 STX16 VCF1 ATP13A3 RAB6B MRPS27 DNAJB4 QTRT2 ARMCX2 SDC4 ZNF780A LAPTM4B PPP6C NTN4 CANX LMO2 TSPYL1 UBR3
SPIRE1 STEAP2 TMEM245 PYCR2 TRIM25 CLCN6 SDHAF1 FOXG1 USP8 PIKFYVE TMX1 ZNF770 CDH9 WNT5A KDELR2 SYNGR1 ATP6V1C1 NAP1L3 LSM4 RAP2C HYCC2 PTAR1 DCTD TRAM2 LIFR
MDM2 PGRMC2 MAPK1IP1L SLC19A2 PROX1 FBXL20 RFX3 CEBPG GBE1 NYNRIN STMN4 KRIT1 DIP2A IER3IP1 RANGAP1 SELENOT RNF38 ZFHX3 AK3 UNC119B BLOC1S6 ATG5 AQP4 KIF1B CAPRIN2
CTSB RFK BIRC2 GOLPH3 DICER1 AREL1 METTL15 U2SURP TAOK3 PPIF PYGB CD99L2 TNFSF18 TMEM168 TTC33 GSR PARM1 TET3 CADM2 ZNF704 ELOVL4 KLF11 PGM1 WDR77 TIMP3
TMEM167A PSRC1 ZC3H13 HIP1 PCNA NRP2 GNG3 PTTG1IP RB1CC1 TOMM70 ZNF609 CMTR2 HNRNPA2B1 KDM6A HAT1 TGFBI ZNF529 PDE4B AK4 SAMTOR GNB4 KTI12 DNAJA2 OTULIN UBQLN2
PTGER4 AC004687.2 GABPB1 ZNF805 ELAVL1 MGAT4A REV1 FEM1C ARK2N RAPH1 CGGBP1 SEL1L SPRYD7 ABHD2 E2F7 STXBP1 NIN ALG6 YWHAZ PUM1 CELF1 EXTL2 COPS7B ZHX3 GPD1L
COP1 RIC1 HGSNAT H3-3B SENP5 RFLNB BACH2 CPNE3 CLGN TADA1 BAG4 COL5A2 HSDL1 SERBP1 PPP3R1 TSPYL2 NT5DC3 XRN1 CSGALNACT1 KIF26A SIAH1 FBXO9 ZBTB21 FOCAD CDV3
FAM217B ASAP2 PDK1 RO60 LIMS1 TNFAIP1 ITGA4 ZNF24 GNG2 ATRNL1 SARAF GNAS DDX21 EIF3J MMGT1 KLHL9 CCDC112 KLF3 RNF213 SLC41A3 PIK3R2 CCNJ ABHD10 IGSF3 FRS2
EPM2AIP1 HLTF COPS7A APBB2 VDAC2 RAB3GAP1 CD2AP KIF4A NEXMIF RALGPS1 SHANK2 NAP1L5 E2F3 ACSL4 PALS1 GNAQ TMEM87A TLE3 GIGYF1 MTMR6 HEG1 IDS GCFC2 GORAB SH3RF1
TMEM35A ETV6 ZNF419 MSMO1 MCRS1 MTAP ABHD17B TBX3 RNF149 RNF4 MAT2A PLEKHB2 ZMYND8 TOR3A KDR UBE2Q2 BMP1 IRF9 IPPK SNAI2 RAC1 GATAD2B ANP32A BMP2K ZNF680
RAP1GAP2 SPRYD4 RBL2 ELK3 LNPEP VMP1 RPRD2 HPCAL1 SPRY4 PSD3 BSDC1 CDK6 SETD1B ODC1 PPP1R12A EIF4A2 MTF2 NOLC1 POGZ DEPDC1B ARMCX3 FOXRED2 RIF1 RBMS1 TCTN3
PRKAB2 PPM1A ALCAM ADARB1 FGD5 TM9SF2 RUFY2 STX6 LAMC1 PARP2 SIRT1 ERO1A ATP2B1 TNFRSF21 ZBTB41 CDK17 SEPTIN5 AGT BTG1 SUPT7L XPO1 SSBP2 WDR1 SYNM USP3
HOOK1 COX11 HNRNPA3 MTUS1 LIN54 C9orf78 SURF4 ALDH9A1 PRMT3 SRGAP1 WSB1 GIMAP7 ZSWIM8 DNAJC6 CKAP5 MINDY2 ARID1A FGD4 PIK3R1 ASS1 STK38L NIPSNAP3A UGT8 AKAP13 NEDD4
DDN KRT80 FBXO21 MYSM1 FAM3C RNF24 GABPA MAL2 TMF1 USP14 CMTM4 RASSF8 SOWAHA NUFIP2 G3BP1 ARHGAP18 CREBL2 LAPTM4A TMEM250 TERF2 ARFGEF2 SLC7A5 NR2C2 SNAP91 ATP6V1D
ADGRL2 CENPA ZFAND3 FOXF1 TCF4 ACTN2 SYT4 SLC16A14 RBM39 DST BICD2 ACBD5 SLC5A3 TMEM39A ZNF740 TEK PTGFRN ING5 CLTB CUL4A MAP3K21 UBE2E1 AFF3 TENT5A TMEM38B
LATS2 ACVR2B MRPS35 MATR3 VHL NCOA3 EIF4EBP2 PSPH TMED10 PTBP3 HOXA9 EPN1 BUB1B LZTS3 LRPPRC NAA30 DAAM1 LAMA5 NUP155 RRAS2 ATP2B2 RNF152 ARB2A MAF IFNAR1
DTNA PDE7A LIN28B CTDSPL2 CPOX SPP1 RSAD2 APLP2 HMGCR ZDBF2 RBBP6 NRCAM MAN1A1 RAD1 PGM2L1 DCAF8 PBRM1 PARD6B PEG3 POLE3 CASP2 TM4SF1 HMGA2 S100PBP TSC22D1
MBLAC2 CSNK1A1 IL6ST ANP32E FSTL1 ADAR ARHGAP12 SRPK2 TNRC6B PER2 H2AZ1 DUS4L-BCAP29 PHAF1 NCOA2 CLTA AC244197.3 FBLN7 IST1 SOS2 GAS7 HACE1 SRSF4 URI1 ZCCHC14 YWHAB
STING1 ZIC2 IL13RA1 FBXL3 GNG12 CDC50A PRLR VPS4B CNOT7 PITPNB NEMP1 MOBP LYPLAL1 CRNKL1 RAB8B MARCHF1 ATP9A APC ZCCHC3 SCOC TMED4 MAFG TNFSF9 CHCHD2 DCP1A
ARL6 SPAST KIFBP LRRC10 USP36 MIDEAS PCDH7 TXNIP TMTC3 SMAD5 FAM169A GNPNAT1 VDAC1 LDLRAD4 SLC4A10 WDR6 SMARCA2 HSPA4 TMPPE SETD2 HNRNPK PDE8B CALM1 RTKN CNIH1
ZBTB4 BAG2 TSPAN7 SPTLC2 CYP20A1 TENT4B FKBP9 GPR37 ZNF706 ADGRL4 ERRFI1 SMIM13 ZXDA TSPYL4 SLC9A6 ZNF697 ARGLU1 TFPI C22orf39 SLMAP PPFIA2 FEN1 PPTC7 UXS1 DDX3X
LRRC58 MAB21L1 HMGN4 CTR9 ZBTB38 SMOC2 MAP2K4 PKIA TAF5L ADGRE5 EIF1AX PPP2CA PLCXD3 KMT5B WAPL QSER1 TAC1 ARHGEF12 MRFAP1L1 CBFA2T2 DR1 SH2D1B MYCN RAPGEF1 OPA1
RBM12 YTHDF2 WDR37 ATP1B3 PABIR2 FNBP1 PFN2 MAGT1 DLAT ILF3 AL035078.4 ORC5 VKORC1L1 C5orf24 BLTP1 KDM5B BIRC6 ACVR2A TNKS TMED8 NT5E TRIM14 TRAM1 YWHAQ UBE2C
ZNF512B ITGB3 DBNL PIGQ STAG1 IL11 SF3B6 IFI16 ZNF382 MARCKSL1 LIF DEGS1 CDK19 RETREG1 SMARCAD1 CNTN1 ZBTB20 TMEM170B ZMIZ1 UBE2V2 ZFYVE16 LMO4 API5 SMIM14 EZH2
SSR1 SUPT16H C3orf52 ZBTB34 MTA2 SGMS2 PAK1 PPP2R2A ZMYM5 APP FOXK1 VPS13D IGFBP3 CHD2 TBCC YY1AP1 METTL16 FRY PIGS SLC39A9 ST8SIA3 GOLM1 PUM2 TCF7L2 MFAP3
DENND5B EML4 ATF2 PDXK GPR107 CDK5R1 ZC3H12C PAPOLA RPL13A SLC39A6 CNKSR2 CACNA2D1 GARS1 MITF RAB11FIP2 EDEM1 CD69 FMR1 CPNE8 CDON SLC7A1 RCN2 ORMDL3 STAM GALNT2
OTUB1
